Relations of Homo sapiens PPCDC in MSigDB transcription factor motif sets, through Pathway Commons

PPCDC has its expression controlled by CEBPA; HNF4A.